Abiraterone acetate
Homo sapiens, DSigDB

Evidence: PubChem bioassay activity

Targets (1):
- ESR1 (estrogen receptor 1): Potency 13.4349 uM; Ratio Potency (uM) 18.9773 uM; Potency 29.8493 uM
